# GTPase binding (GO:0051020)

Organism: Caenorhabditis elegans
Source: WormEnrichr library GO Molecular Function AutoRIF
Set type: genes linked to the term through PubMed papers that mention both

Genes (173):
toca-2 act-5 amx-2 eef-2 chdp-1 ocr-2 eva-1 madd-3 vab-1 nekl-3 fos-1 rga-2 unc-53 vps-33.2 ttr-11 toca-1 inft-2 ndk-1 rhgf-2 pmk-3 snx-3 goa-1 cam-1 rab-3 glo-3
mtcu-2 exoc-8 grk-2 rme-1 gpb-1 dpy-23 rsef-1 pak-1 ehbp-1 rab-6.1 F46C5.9 dop-1 unc-116 egl-43 unc-13 lrk-1 max-2 lec-5 eri-1 mig-2 wve-1 mcu-1 mig-39 tgn-38 arx-5
mlt-3 lin-17 ida-1 dat-1 arf-6 unc-31 rab-6.2 nmy-2 C56E6.2 glr-1 ced-6 flcn-1 gbb-1 unc-44 gpa-3 let-502 jun-1 acs-18 ced-5 sem-5 K07C5.2 mttu-1 tbc-10 ced-7 mut-16
noah-2 lin-45 vps-33.1 rme-4 evl-20 arx-3 nab-1 gck-1 madd-4 arf-1 rho-1 atfs-1 gbas-1 par-6 rab-7 nekl-2 flp-2 wsp-1 gdh-1 picc-1 mrck-1 mom-5 eral-1 exc-6 vang-1
unc-5 rei-1 unc-77 cccp-1 rme-6 nrf-5 nduf-7 sid-3 ina-1 zmp-1 ral-1 ced-3 ced-10 kri-1 tbc-2 mig-10 mig-14 eipr-1 daf-4 daf-16 ced-4 sand-1 dop-3 syd-1 mrp-1
rab-35 Y54E10BR.2 lin-18 sec-8 chw-1 osg-1 gpd-3 chin-1 nca-2 cup-5 egl-30 unc-64 rabx-5 ced-2 cdh-3 sbp-1 rab-10 nlp-12 lbp-8 aex-3 egl-8 rac-2 him-4 lbp-6 ced-12
unc-6 cyk-1 let-60 mtcu-1 exc-5 rab-5 mlt-4 ser-1 fem-2 pkc-3 mel-11 unc-40 dma-1 mlt-2 lgg-1 lips-7 cdc-42 unc-33 unc-73 unc-108 ced-1 hpo-30 ckr-2
